Organism: Homo sapiens
Source: DisGeNET, all sources
Class: Finding

Score 0.1 to 0.3 (28):
CACNA1C, CACNA2D1, CACNB2, CALM2, CLCNKB, NKX2-5, DMPK, GJA1, GJA5, KCND3, KCNJ8, PKP2, SCN1B, SCN2B, SCN5A, SCN10A, SLC12A3, TBX5, SLMAP, KCNE3, HCN4, ABCC9, AKAP9, GPD1L, KCNE5,
RANGRF, TRPM4, SCN3B

Disease: AV Block First Degree by ECG Finding
UMLS: C3715208
